# JARID2-20075857-MESC-MOUSE

Organism: Mus musculus (genes given as human orthologs)
Source: Harmonizome dataset ChEA Transcription Factor Binding Site Profiles
Set type: transcription factor binding site profile
Association: gene-transcription factor binding site profile associations from low-throughput or high-throughput transcription factor functional studies
Measurement: association by data aggregation

Genes (1190):
KCNQ4, CNIH3, TMEM125, SPATA18, TLX1, CRABP1, C2CD4A, SH3BP5L, CYP26B1, MEIS1, SYT6, RSPH9, TRPM2, TRIL, KCNC1, WNT10A, PDCD6, SEMA3F, ADRA2B, ST3GAL6, GBX1, CDKN2D, B4GALNT2, CD83, TRAFD1,
TULP1, PCDHGB7, CXCL12, ZBTB16, GORASP2, CTDSPL, FBXL8, GFRA2, LRRN2, FOXA1, ARX, WNT16, NKPD1, HSPA2, FOXD4, BMP1, QRFPR, IRX3, HOXA10, SKOR2, NTRK2, PHF24, LRRC7, POU4F2, DLGAP2,
SSTR2, PCDHAC2, GDF7, KIF26B, TMEM114, SFTPC, DPP6, RAX, DMRTA2, MECOM, MTO1, PARP8, SCRT1, GABRA1, ARHGAP31, MNX1, ZHX2, OSR1, CHRM3, ATP8B1, FCRLB, SHISAL1, LMO4, NELL1, OSR2,
HAND1, GRIN2C, DMRT3, SLC9A5, ATXN1, SDK2, CASZ1, NOG, SLCO3A1, ITPRIPL2, RTN4RL2, SLC41A2, FLRT2, IER5, BMP7, KCNC2, EVA1C, PCDHGB6, HIC1, ZMIZ1, DRD5, SLC30A3, CACNB2, FOXP2, DTX4,
SOX18, PTGER4, HOPX, HOXB5, HOXB2, CORIN, HMX2, POLG, HOXA3, RASEF, ATF3, LRRC75B, PLIN5, EBF2, EBF1, CHST11, NR2E1, FRRS1L, GDNF, HR, GALNT12, TYMP, LHFPL6, ADRB1, SYPL2,
METRNL, ZFPM2, ZSWIM6, EFNA3, TMEM121B, SEMA5B, VSTM2B, PDIA2, TBX15, NHSL3, SP5, TMEM163, SOX8, DLX6, NGF, FLT3, IRF2, DUSP8, NPTX1, TBX4, HMX1, PTX3, SEMA6A, PPL, GRM8,
LAD1, GNAL, VOPP1, DNAJC22, IRX5, SIX3, GPR50, ABHD15, ESX1, SH3RF3, ST8SIA2, TMEM151A, ONECUT3, LHX3, SHOX2, RSRC1, TAFA2, SOX17, KCTD8, TEKT1, EGFR, FGF9, NUCB1, ARHGEF26, SEZ6,
LRRFIP1, CBLN1, PIANP, KCNK12, MMP15, CPEB1, PRRX1, NTNG1, CDKN1C, NKX2-4, HMX3, CYP24A1, ADAM12, NDUFC2, LRIG3, THSD7B, KL, PLXNC1, ISM1, DNAJA4, UBE2C, SOX4, FGF19, WNK2, SOX3,
ECE1, HTR5BP, KCNMB4, EPAS1, HOXB6, AVPR1A, NKX2-3, PRDM13, PAQR9, RAB11FIP4, ANKRD33B, TMEM52, SCN4B, KRT1, VSIG8, VIPR1, CALN1, ADM, SCARF2, MCIDAS, HOXA2, WNT7B, WT1, KCNQ5, MAP2K7,
BEAN1, NKX3-2, LHFPL3, DPYS, ASCL1, HS3ST2, CCN1, ITGA1, HLX, SV2C, ASCL2, CRYBG1, ENTREP2, ZNF436, GPM6B, BCAN, GPR88, IGSF21, PODN, FLI1, RUNX1, SKOR1, HTRA1, TLCD4, CCSER1,
PCDHAC1, TMED7, SLITRK5, ATOH1, SGCB, SVEP1, MSX2, CRACDL, ZDHHC14, CIMAP1B, BHLHE41, FGF5, GNAS-AS1, VWC2, LEF1, PLK2, TBX2, HOXA5, PHPT1, SLC18A3, AQP5, TMEM132D, NKX2-8, SEMA4B, NHSL2,
WNT5A, PLK5, FFAR4, IKZF3, GSG1L, FJX1, HOXD1, DUSP4, HOXC9, NALF1, SEZ6L, ZFHX4, HES7, CCR9, MSI1, MAML3, ALDH1A3, INSM1, GREB1L, LHFPL2, PTPRE, ESRRB, IGF2-AS, SFRP5, DHH,
ARSB, MATN4, GATA2, FOXE3, TCF21, CXCL14, PAX8, FZD2, ZNF839, IFNA13, HCN4, RARA, KCNA6, CYGB, TM6SF1, DBX1, DIO3, SPOCK2, RRAD, WNT2B, MAPK12, LRFN2, ALX4, PAX5, DPH1,
PXDC1, EMILIN3, SHC4, NFIX, NANS, GATA3, CD244, PPARG, TMEM132E, PCSK5, APBA1, AMN, ZEB2, FRAS1, MARK1, PTPRM, SAMD5, HTRA4, ALDH1A2, CDH13, ESS2, SLC33A2, OPRD1, SLC8A3, CDH8,
PLBD1, PPP2R2C, FAM131B, PAX6, SEMA7A, GPR27, CH25H, KCNG3, FOXA2, VASH2, TCHH, CACNA2D3, KCNA3, NFATC1, ADRA1D, TWIST2, DSP, SLC9A2, MAP3K5, MSX1, FOXQ1, HHIPL1, GATA6, PCDHGA8, HOXA9,
IL15RA, ST6GALNAC5, CACNA1I, TRANK1, FZD8, MUM1, C11orf87, ZNRF4, PRELID3A, PAX3, HOXD10, OVOL1, PRDM8, ECEL1, HOXC12, HRH3, SOX10, KCNK6, NXPH1, SLC6A11, MAB21L1, CDK5R2, NEFL, WNT7A, CNR1,
NHLH2, WRAP73, ZNF423, ST8SIA5, ZMIZ2, GHRL, GFRA4, FOXE1, GFI1, GMEB2, YAF2, WNT3A, MEIOC, PLAT, PRR18, PITPNM3, RBPJL, HPSE2, GRIN2A, ADGRA2, FRZB, DPP10, MFHAS1, RUNX1T1, C1QL1,
DLX6-AS1, FBXL3, TPM1, MYB, EYA4, EPPIN, ALX1, C3orf70, NTF3, PI16, PHOX2B, KCNS3, GRIN3A, DLX1, BMI1, DPF3, FKBP10, MRC2, SYT2, SIX1, RTN4RL1, PKDCC, KLHL40, NRN1, MAMDC4,
LRRC8C, LHX4, NDNF, PRDM12, GRWD1, GAD1, DLK1, SALL3, TGFBR3, ONECUT2, FGFR2, SOX11, PPP1R3D, PLPPR5, NR2F2, NPR3, PITX2, HAND2, NTN1, SSTR4, BET1L, TRHDE, LINGO2, WNT9A, NELL2,
ATP6V0D1, SLC25A28, ADCY1, SORCS3, PTH1R, RGL3, HS6ST2, KCNK13, MGLL, PRDM16, KLHL29, PRKG2, CILP2, ALOXE3, CLDN10, KCNS1, INSM2, MAPK15, DOK6, VAX2, LHX2, CSMD1, LYPD1, HSF4, HOXA11-AS,
SPOCK3, RPRML, EVX1, PLEKHH3, TBC1D30, SLC24A4, CSF2RA, LRP6, NRP1, DLL1, IRX6, PRKAG2, CEBPA, OLIG2, MDGA1, UNC5B, KCNK2, GCNT4, PAX2, PLEKHH2, FERMT1, ATOH8, PGR, RNF217, TMEM59L,
BHLHE22, WNT6, SOX14, DNASE1, ADAMTS5, ISLR2, NKD1, TNFAIP2, EOMES, BCL2, TMEM74B, NAALADL1, GPR156, OLIG1, EEF1A2, AGRP, FARP1, BMP6, MEIS2, RELN, SLC6A2, TRIM67, KLF14, SLC32A1, NEUROD2,
WNT1, DACH1, SERINC2, CDH22, PAX1, NSUN4, PIK3C2B, EMX2, SLIT2, SHISA6, CBLN2, EPHA5, ARG2, CYP4F3, LYZL4, KLHDC8A, MEOX2, ABTB3, ZAR1, PREP, GSC2, COL4A2, TWIST1, HOXA6, DSCAML1,
INSL3, KAZALD1, NBL1, GALNT16, CYP26C1, SNPH, GSX1, BCL11B, UCN, LHX1, HRK, PLXNA4, PRTG, FZD9, KCNJ3, NEUROG1, JPH1, EN1, NEUROG2, RIPPLY2, HDGFL3, EIF1AX, NFE2, NSG1, ANO1,
ONECUT1, PLPP4, LRATD1, MEX3B, FBN1, NKX2-2, LTK, ELFN1, NHS, TMEM120B, SHH, FLT1, SOX1, ASPNAT, FOXL1, OTP, TBC1D1, EIF4ENIF1, DIO3OS, RAD23A, NOL4L, NTNG2, MEF2D, RIC8A, NECTIN1,
WNT3, PLCL1, SLC6A17, CELF4, SIM2, CACNB4, TRADD, IRX2, PROKR2, SIM1, SOX21, LRRC38, FOXC1, DUSP26, AJM1, ELOVL4, PTGER3, PKNOX2, IGDCC3, CDKN2A, PTPRS, IGFBP4, RGS11, ARHGDIG, HTR1A,
GLIS1, GRID1, ADCY8, HOXB7, PHLDB1, SEPTIN9, FREM2, COCH, NPR1, VAX1, FOXB2, GATA5, LRATD2, SCAMP3, EBF3, TENT5C, S1PR5, SGPP1, SP9, RFX4, LRCH4, FLT4, KIAA1549L, ZIC1, CA7,
DDN, PCDHGA10, COLGALT2, NPAS3, LTBP2, HS3ST3B1, AMIGO1, ASTN2, CHST1, SPTBN2, CACNA1G, HOXD11, HS3ST3A1, GDF6, DLL4, ADAMTS2, PDE1B, C1QTNF4, CGAS, POU3F3, DOCK10, ALKAL2, TFAP2B, PHOX2A, LOX,
NLGN1, PCDHGB3, LHX6, TDRD6, SOX30, FAM219B, SLC39A8, TBX20, CXCR4, PLEKHG3, SLC26A4, IRS1, UNCX, REPIN1, TBX5, CCK, FAM43B, GHSR, DMRT2, PAX7, TFAP2D, GREM1, MAFA, FAM53B, LBX1,
PROK2, OTOP1, NR3C2, SPEG, UTS2R, SIX2, GNAS, GRM7, SLCO5A1, HOXB3, CCDC177, NEURL1B, RBM24, MRTFB, DRD4, MFSD2A, NFIA, GALNT3, NR2F1, HOXD12, HLA-A, SLC4A4, SHC3, TMEM229A, MAP3K21,
ABTB2, FAM163A, TFAP2C, GDF15, EVX2, TMEM151B, CAVIN1, PBX3, NR4A3, OLIG3, CHST15, FBLL1, VWA2, LHX9, RIPOR2, BARX2, SP8, MZB1, ZBTB42, BCL11A, PRDM6, FHDC1, EPHB1, CBX8, KCNJ4,
NAGS, TBX1, ZNF467, C1QL2, RREB1, SSTR1, HOXC10, WNT11, DRGX, NOS1AP, CYP27B1, CAMK2B, SP2, NKX2-1, NIBAN3, PCDH7, DLX2, ETV4, ADAMTS1, SLC7A2, SEL1L3, NPBWR1, WNT10B, SCN5A, TFAP2E,
NGEF, ADGRB2, SMAD6, CRLF1, KIF26A, DIPK1C, HOXC5, HOXD9, TAL1, MAFB, CD70, CDC50B, EGR2, HELT, AJAP1, DGKI, FOXB1, GBF1, FOXI2, ADORA1, LIN7A, KIF21A, FOXF1, GALNT17, EMX2OS,
CACNG4, CCND2, TINAGL1, GPR3, OXTR, BARX1, KCNK4, CDK14, WNT4, HOXB4, BNC1, ADGRL3, TLX3, C2orf72, EGLN3, IRX1, IHH, SLITRK3, MYORG, PAX9, WIF1, CBX4, MN1, IGF2, PRKAR1B,
WNT5B, HS3ST5, SLC35D3, NOL4, EGR4, TP73, PROX1, SOBP, CRHR1, SIX6, COL2A1, HNF1B, HOXC6, ZNF703, CYP26A1, IKZF4, P4HA2, SHE, AIRN, HOXA7, FOXF2, PPM1H, RGMB, ARHGAP10, NPTXR,
CLDN23, SLC60A1, LHX8, GAS1, SELE, SSPOP, LRG1, ATPAF1, SMOC2, BHLHE23, LRFN5, PDGFRA, SNTB1, FOXD2, FOXD1, ST3GAL1, NRP2, GRM6, EFNA5, ADRA2C, SOWAHA, PRKCH, PFDN4, KBTBD13, KCNK9,
GBX2, JAKMIP3, FOXD3, HTR1B, GNG4, DUOXA2, HOXD13, PCDH8, SOD3, ELFN2, CDH6, PCDH17, GABRA2, GSC, STK39, TMTC1, RIMS1, ADRA2A, LRP3, B3GAT2, IGFBP5, PTPRT, GRB10, GRID2, CLDN3,
ADCY5, SERTAD4, HAPLN2, COL4A1, FAM181B, OCLN, FHOD1, ISL1, DLX3, BHLHA9, PCDHGA12, FSTL4, TMEM178A, ALX3, TMEM132C, RET, PAPPA, SLC25A21, SLC6A20, FST, TMEM229B, CYP46A1, PRSS12, ZNF483, SUSD1,
C2CD4D, SYT12, PPM1L, VAV3, VWA5B2, IRF5, VSX1, CHAT, PCDH1, HOXC11, EMX1, COL27A1, ANKRD63, NEFM, GADD45G, DLX4, HTR3A, FLNC, CPNE2, PRPH, NCF2, TRIO, PPP1R3G, ELOVL3, XYLB,
FOXI3, HIVEP2, KCNA1, SAMD4A, HOMER2, EPHA8, PRRX2, PDE10A, FEV, SRD5A2, HOXA13, OSBPL6, GPC6, FAT4, ARHGAP6, NTRK1, RGS10, PRR7, NKX6-2, COL26A1, GFRA1, FUT4, NPAS1, CCNO, MED12L,
HMGA2, LRAT, SMARCA2, SYNDIG1, BMP10, BSX, POU3F1, TACR2, MED9, NPDC1, SKIDA1, TNXB, RASD2, NRG3, FEZF2, NXPH3, DOC2B, MIXL1, CADM3, PITX3, C11orf96, ZBTB7C, ATP1A3, AK5, C1QL3,
APBA2, PDE3B, SIAH2, ZPBP2, FEZF1, THBD, OTX1, SIDT1, PCDH10, ZNF503, JUN, RASSF10, LMX1B, TBX18, CPSF1, RFTN1, HOXD3, SPSB4, LMO2, NES, RASGRF1, SOST, PRKCE, FAM110D, FIBCD1,
IRX4, CDH11, SEPTIN5, ISL2, HOXA11, KCND3, TFAP2A, GHR, FGF3, CPM, SHISA9, NPPC, SOX9, TP53I13, CYP1B1, MDGA2, GPR25, CTIF, ENTPD2, POU4F3, FGF12, EPHA10, HAPLN4, SFI1, EFHD1,
HOXD8, SPHK1, CHST8, MAB21L2, INSRR, EGR3, ZNF536, GRID2IP, GALR1, SLC22A23, SHISA3, PCDHGB4, FBN2, LIFR, PTF1A, KCNA2, COL14A1, TBR1, NKX6-1, PCDHGA11, GSX2, PITX1, ZIC4, ADGRB1, UBE2QL1,
KISS1R, VGLL2, CDX2, NPAS2, COL19A1, NWD2, PDE3A, GPR83, ST8SIA6, KIF1A, CHRM4, CBLN4, HOXC8, CARD10, CHST2, ZBTB7B, FGF8, CDH4, PDLIM2, ITPKB, NTRK3, HMGN3, NR5A1, HOXA4, MYRIP,
FOXC2, PCDHA11, MPPED1, TRIM9, MYL7, SUPV3L1, NT5E, FGFR3, KCNC4, GABBR2, RSPO1, LMX1A, RGS7BP, BMP3, BUB3, FZD1, LRRTM1, SLC1A2, BMP2, CRYZL1, GRAMD1B, HOXB8, GAD2, RHOBTB1, GLIS3,
FOXL2, PLXND1, KCTD1, VSIR, VSX2, SPON1, TBXT, BARHL2, CPT1C, KCTD12, NKX2-6, ERBB4, NKX1-2, POU3F2, PPP1R16B, ZIC2, TLX2, DLX5, IKZF1, PKP1, LRRC26, DMBX1, MKX, TESC, EN2,
LHX5, CD24, SLIT1, EFCC1, DUOX2, MAF, HTR6, COMP, PIEZO2, LAMB1, R3HDM4, GP1BB, PTPRU, FAM217B, NKX2-5

Study: PMID:20075857
